GO term: calcium-mediated signaling
Species: Homo sapiens
Database: Gene Ontology annotations
Description: Any intracellular signal transduction in which the signal is passed on within the cell via calcium ions.
Identifier: GO:0019722
Synonyms: calcium ion signaling; calcium signaling; calcium signalling; calcium-mediated signalling
Parent terms: is a intracellular signaling cassette
Child terms with annotated genes: regulation of cardiac muscle contraction by calcium ion signaling (32); regulation of skeletal muscle contraction by calcium ion signaling (7); CAMKK-AMPK signaling cascade (3); calcineurin-mediated signaling (21)
Aspect: biological process
Evidence codes: IBA biological aspect of ancestor; IDA direct assay; IEA electronic annotation; IGI genetic interaction; IMP mutant phenotype; IPI physical interaction; ISS sequence or structural similarity; NAS non-traceable author statement; TAS traceable author statement

Genes annotated directly (55):
- AGTR1 (angiotensin II receptor type 1): involved in, IDA PMID:1567413
- APP (amyloid beta precursor protein): involved in, IDA (part of cellular response to amyloid-beta; occurs in monocyte) PMID:11160457; IGI with FPR2 (part of cellular response to amyloid-beta; occurs in monocyte; positively regulates monocyte chemotaxis) PMID:11160457
- BTK (Bruton tyrosine kinase): involved in, TAS PMID:15046600
- C3AR1 (complement C3a receptor 1): acts upstream of or within positive effect, IDA PMID:10571060; IPI with GNA15 PMID:10571060
- CAMKK2 (calcium/calmodulin dependent protein kinase kinase 2): involved in, TAS PMID:11395482
- CCL20 (C-C motif chemokine ligand 20): involved in, IDA PMID:25122636
- CCL3 (C-C motif chemokine ligand 3): involved in, IDA PMID:10072545; IDA PMID:19523456
- CCR5 (C-C motif chemokine receptor 5): involved in, IDA PMID:10679098; IDA PMID:19523456; IBA
- CCR6 (C-C motif chemokine receptor 6): involved in, IMP PMID:12081481; IBA
- CHRM3 (cholinergic receptor muscarinic 3): acts upstream of or within, IDA (occurs in colon epithelial cell; occurs in crypt of Lieberkuhn of colon; part of response to acetylcholine) PMID:17478539
- CXCL8 (C-X-C motif chemokine ligand 8): involved in, TAS PMID:11877327
- CXCR3 (C-X-C motif chemokine receptor 3): involved in, IBA; IEA
- CXCR4 (C-X-C motif chemokine receptor 4): acts upstream of or within, IMP PMID:19064997 | involved in, IBA
- DEFB1 (defensin beta 1): involved in, IDA PMID:25122636
- EDN1 (endothelin 1): involved in, IDA PMID:10770212
- EDNRB (endothelin receptor type B): involved in, IMP PMID:28236341
- EIF2AK3 (eukaryotic translation initiation factor 2 alpha kinase 3): involved in, ISS
- FCGR3A (Fc gamma receptor IIIa): involved in, IDA PMID:23024279
- FKBP1B (FKBP prolyl isomerase 1B): involved in, IGI with UniProtKB:Q9Z2I2 (occurs in cardiac muscle cell) PMID:22087651; IEA
- FPR2 (formyl peptide receptor 2): involved in, IGI with APP (part of cellular response to amyloid-beta; occurs in monocyte; positively regulates monocyte chemotaxis) PMID:11160457
- GNA15 (G protein subunit alpha 15): acts upstream of or within positive effect, IPI with OPRL1, C3AR1 PMID:10571060
- HTR2B (5-hydroxytryptamine receptor 2B): involved in, IMP PMID:8882600
- LACRT (lacritin): involved in, IDA PMID:11419941; IDA PMID:16923831; IBA
- LAT (linker for activation of T cells): involved in, IMP PMID:12646565
- LAT2 (linker for activation of T cells family member 2): involved in, IGI PMID:14722116; IBA
- LRRK2 (leucine rich repeat kinase 2): involved in, IMP (part of lysosome organization) PMID:25416817
- MCTP1 (multiple C2 and transmembrane domain containing 1): involved in, NAS PMID:15528213
- MCTP2 (multiple C2 and transmembrane domain containing 2): involved in, NAS PMID:15528213
- MCU (mitochondrial calcium uniporter): involved in, IDA PMID:21685886; IDA PMID:21685888
- NMUR1 (neuromedin U receptor 1): involved in, IDA PMID:10894543; IDA PMID:11027493
- NUDT4 (nudix hydrolase 4): involved in, TAS PMID:10777568
- OPRL1 (opioid related nociceptin receptor 1): acts upstream of or within positive effect, IDA PMID:10571060
- ORAI1 (ORAI calcium release-activated calcium modulator 1): acts upstream of or within, IDA PMID:30573509
- P2RX4 (purinergic receptor P2X 4): involved in, TAS (occurs in microglial cell; part of cellular response to ATP) PMID:17299767
- P2RX7 (purinergic receptor P2X 7): involved in, TAS (occurs in microglial cell; part of purinergic nucleotide receptor signaling pathway) PMID:12151016
- P2RY11 (purinergic receptor P2Y11): involved in, IDA PMID:18048695; IBA
- P2RY12 (purinergic receptor P2Y12): involved in, ISS (occurs in microglial cell; part of cellular response to purine-containing compound; positively regulates phosphatidylinositol 3-kinase/protein kinase B signal transduction); ISS (occurs in microglial cell; part of cerebral cortex radial glia-guided migration)
- PDPK1 (3-phosphoinositide dependent protein kinase 1): involved in, IMP PMID:22454520
- PLA2G4B (phospholipase A2 group IVB): involved in, NAS PMID:10085124
- PLCE1 (phospholipase C epsilon 1): involved in, NAS PMID:11022048
- PLCG1 (phospholipase C gamma 1): involved in, IMP PMID:22454520; IEA
- PLCG2 (phospholipase C gamma 2): involved in, NAS PMID:11043765; IMP (occurs in B cell) PMID:11606584; IEA
- POMC (proopiomelanocortin): acts upstream of or within, ISS (occurs in hypothalamus; occurs in neuron)
- PTGDR2 (prostaglandin D2 receptor 2): involved in, IDA PMID:11208866
- RCAN1 (regulator of calcineurin 1): involved in, IEA; IBA
- RCAN2 (regulator of calcineurin 2): involved in, IEA; IBA
- RCAN3 (regulator of calcineurin 3): involved in, IEA; IBA
- RYR2 (ryanodine receptor 2): involved in, IDA PMID:17921453; ISS; IEA
- SELE (selectin E): involved in, TAS PMID:12960351
- SPHK1 (sphingosine kinase 1): involved in, IDA PMID:10947957
- TNFSF11 (TNF superfamily member 11): involved in, ISS; IEA
- TPCN2 (two pore segment channel 2): involved in, IGI with LRRK2 (part of lysosome organization) PMID:25416817; IBA; IEA
- TREML1 (triggering receptor expressed on myeloid cells like 1): involved in, IDA PMID:15128762
- TRPM4 (transient receptor potential cation channel subfamily M member 4): involved in, IDA PMID:27207958
- TSPAN18 (tetraspanin 18): acts upstream of or within, IDA (occurs in T cell) PMID:30573509; IDA (occurs in endothelial cell) PMID:30573509; IDA (occurs in B cell) PMID:30573509; IMP (occurs in T cell) PMID:30573509; 2 more

Genes annotated directly: involved in, IBA (23):
ACKR2 ACKR3 ACKR4 CCR1 CCR10 CCR2 CCR3 CCR4 CCR7 CCR8 CCR9 CCRL2 CX3CR1 CXCR1 CXCR2 CXCR5 CXCR6 KSR2 NCALD PPP1R9A PPP1R9B SAMD14 XCR1

Genes annotated directly: involved in, IEA (28):
- TRPM2 (transient receptor potential cation channel subfamily M member 2)
- BNIP1 (BCL2 interacting protein 1)
- AVPR1A (arginine vasopressin receptor 1A)
- TRPA1 (transient receptor potential cation channel subfamily A member 1)
- RYR1 (ryanodine receptor 1)
- ITPR2 (inositol 1,4,5-trisphosphate receptor type 2)
- ITPR1 (inositol 1,4,5-trisphosphate receptor type 1)
- GRIN2A (glutamate ionotropic receptor NMDA type subunit 2A)
- MCOLN2 (mucolipin TRP cation channel 2)
- GRIN1 (glutamate ionotropic receptor NMDA type subunit 1)
- TRPV1 (transient receptor potential cation channel subfamily V member 1)
- GRIK2 (glutamate ionotropic receptor kainate type subunit 2)
- GRIK3 (glutamate ionotropic receptor kainate type subunit 3)
- PKD2 (polycystin 2, transient receptor potential cation channel)
- ITPR3 (inositol 1,4,5-trisphosphate receptor type 3)
- MCOLN1 (mucolipin TRP cation channel 1)
- GRIN2B (glutamate ionotropic receptor NMDA type subunit 2B)
- GRIN2D (glutamate ionotropic receptor NMDA type subunit 2D)
- MCOLN3 (mucolipin TRP cation channel 3)
- HPCA (hippocalcin)
- P2RX1 (purinergic receptor P2X 1)
- TNF (tumor necrosis factor)
- GRIA3 (glutamate ionotropic receptor AMPA type subunit 3)
- GRIA1 (glutamate ionotropic receptor AMPA type subunit 1)
- RYR3 (ryanodine receptor 3)
- TRPM8 (transient receptor potential cation channel subfamily M member 8)
- GRIK1 (glutamate ionotropic receptor kainate type subunit 1)
- TPCN1 (two pore segment channel 1)

Further genes annotated to more specific terms (51):
ADGRB2, AKAP5, ANK2, ASPH, ATP1A2, ATP1B1, ATP2A2, CACNA1C, CALM1, CALM2, CALM3, CALML3, CAMK2D, CASQ1, CASQ2, CLIC2, DMD, DMPK, FKBP1A, FKBP1C, GSTM2, GSTO1, HRC, IRGM, JPH1,
JPH2, JPH3, JPH4, MIR1-1, MIR133A1, NFAM1, NFAT5, NFATC1, NFATC2, NFATC3, NFATC4, NOS1, NR5A1, NR5A2, PPP3CA, PPP3CB, PPP3CC, PPP3R1, PPP3R2, PRKAA1, PRKACA, PRKD1, SLC8A1, SLC9A1, TNNI3,
TRDN
